Organism: Homo sapiens
Source: CellMarker 2.0
Tissue: Undefined
Condition: Non-small Cell Lung Cancer

Marker genes (1):
- MUC1 (mucin 1, cell surface associated): experiment (PMID 10706135, 11948134)

Cell type: Type II pneumocyte, Undefined, Non-small Cell Lung Cancer
Cell Ontology: CL:0002063
Papers: Induction of differentiation and apoptosis by ligands of peroxisome proliferator-activated receptor gamma in non-small cell lung cancer. Cancer research 2000 (PMID 10706135) | Enhanced growth inhibition by combination differentiation therapy with ligands of peroxisome proliferator-activated receptor-gamma and inhibitors of histone deacetylase in adenocarcinoma of the lung. Clinical cancer research : an official journal of the American Association for 2002 (PMID 11948134)
